Organism: Homo sapiens
Source: DisGeNET, all sources
Class: Disease or Syndrome

Score 0.1 to 0.3 (2):
- HRAS (HRas proto-oncogene, GTPase)
- MPI (mannose phosphate isomerase)

Score below 0.1, mostly text-mined (9):
VEGFC, FLT4, KDR, RNF31, ARSD, DES, FOXC2, VEGFA, LYVE1

Disease: Lymphangiectasis
UMLS: C0024214
